IGFBP1 (Homo sapiens): relations recorded in MSigDB transcription factor motif sets

IGFBP1 has its expression controlled by FOXA1; FOXJ1; FOXO4 [PMID 10217147, 10358014, 10913147, 11779849, 16687408]; HNF1A; MEF2A.